FOXJ3 (Homo sapiens): relations recorded in curated interaction databases

FOXJ3 interacts with ALB (IntAct/BioGRID) [PMID 25609649]; APEX1 (BioGRID) [PMID 28986522]; DDX42 (BioGRID) [PMID 22939629]; ELAVL1 (BioGRID) [PMID 19322201]; ENG (IntAct/BioGRID) [PMID 31540324]; ESR1 (IntAct/BioGRID) [PMID 31527615]; ESR2 (BioGRID) [PMID 29509190]; FOXJ1 (IntAct/BioGRID) [PMID 25609649]; H3-3A (BioGRID) [PMID 36089195]; H3-3B (BioGRID) [PMID 36089195]; H3C1 (BioGRID) [PMID 36089195]; H3C10 (BioGRID) [PMID 36089195]; H3C11 (BioGRID) [PMID 36089195]; H3C12 (BioGRID) [PMID 36089195]; H3C2 (BioGRID) [PMID 36089195]; H3C3 (BioGRID) [PMID 36089195]; H3C4 (BioGRID) [PMID 36089195]; H3C6 (BioGRID) [PMID 36089195]; H3C7 (BioGRID) [PMID 36089195]; H3C8 (BioGRID) [PMID 36089195]; HNF1A (BIND) [PMID 14988562]; HNF4A (BIND) [PMID 14988562]; HNRNPL (BioGRID) [PMID 28611215]; MED23 (IntAct/HPRD) [PMID 12421765]; MED4 (BioGRID) [PMID 12421765].
FOXJ3 interacts with NEDD4 (IntAct/BioGRID) [PMID 35044719]; NEK6 (IntAct/BioGRID) [PMID 32296183]; NR3C1 (BioGRID) [PMID 31182584]; PC (BioGRID) [PMID 35831314]; PSMB4 (IntAct/BioGRID) [PMID 25609649]; RANGAP1 (IntAct/BioGRID) [PMID 25609649]; RIGI (BioGRID) [PMID 32513696]; RPA2 (IntAct/BioGRID) [PMID 25609649]; SERPINA12 (BioGRID) [PMID 33961781]; SERPINB7 (BioGRID) [PMID 33961781]; SMARCA5 (IntAct/BioGRID) [PMID 25609649]; TBK1 (IntAct) [PMID 29251827]; TERF1 (BioGRID) [PMID 20811636]; TERF2 (BioGRID) [PMID 20811636]; TP53 (IntAct/BioGRID) [PMID 25609649]; TRIM25 (BioGRID) [PMID 29117863]; UBR2 (IntAct/BioGRID) [PMID 25609649]; USP11 (IntAct/BioGRID) [PMID 25609649]; YAP1 (IntAct/BioGRID) [PMID 35044719]; ZBTB10 (IntAct/BioGRID) [PMID 25609649]; ZBTB2 (IntAct/BioGRID) [PMID 25609649].